# Increased Fatty Acid Oxidation MP:0014171

Organism: Mus musculus
Source: Enrichr library MGI Mammalian Phenotype Level 4 2024
Set type: genes associated with a phenotype
Resource: http://www.informatics.jax.org/

Genes (12):
Rgs16, Tbc1d1, Lclat1, Mlxip, Akt1, Cers6, Mfsd2a, Plin3, Plin5, Mir22, Fmo5, Acacb
